Organism: Saccharomyces cerevisiae S288C
Source: Saccharomyces Genome Database phenotype annotations

Genes whose perturbation gives this phenotype (45):
- SNF8 (ESCRT-II subunit protein SNF8): null, systematic mutation set, hypersensitive mutant with no growth; identified using a pinned array, robotics and SGA analysis wit PMID:33889823
- VPS28 (ESCRT-I subunit protein VPS28): null, systematic mutation set, hypersensitive mutant with no growth; identified using a pinned array, robotics and SGA analysis wit PMID:33889823
- VPS53 (Vps53p): null, systematic mutation set, hypersensitive mutant with decreased growth; identified using a pinned array, robotics and SGA analy PMID:33889823
- ERG3 (C-5 sterol desaturase): null, classical genetics, omplete growth inhibition in liquid media PMID:33889823; null, systematic mutation set, hypersensitive mutant with no growth; identified using a pinned array, robotics and SGA analysis wit PMID:33889823
- SDH1 (succinate dehydrogenase flavoprotein subunit SDH1): null, classical genetics, hypersensitive in liquid YPD media; other TCA cycle mutants grow similar to wt PMID:33889823
- ARL3 (Arf family GTPase ARL3): null, systematic mutation set, hypersensitive mutant with decreased growth; identified using a pinned array, robotics and SGA analy PMID:33889823
- VPS25 (ESCRT-II subunit protein VPS25): null, systematic mutation set, hypersensitive mutant with no growth; identified using a pinned array, robotics and SGA analysis wit PMID:33889823
- ERG4 (delta(24(24(1)))-sterol reductase): null, classical genetics, omplete growth inhibition in liquid media PMID:33889823; null, systematic mutation set, hypersensitive mutant with no growth; identified using a pinned array, robotics and SGA analysis wit PMID:33889823
- COG6 (Golgi transport complex subunit COG6): null, systematic mutation set, hypersensitive mutant with decreased growth; identified using a pinned array, robotics and SGA analy PMID:33889823
- IRS4 (Irs4p): null, systematic mutation set, hypersensitive mutant with decreased growth; identified using a pinned array, robotics and SGA analy PMID:33889823
- RIC1 (Ric1p): null, systematic mutation set, hypersensitive mutant with decreased growth; identified using a pinned array, robotics and SGA analy PMID:33889823
- VPS36 (ESCRT-II subunit protein VPS36): null, systematic mutation set, hypersensitive mutant with no growth; identified using a pinned array, robotics and SGA analysis wit PMID:33889823
- BST1 (Bst1p): null, systematic mutation set, hypersensitive mutant with decreased growth; identified using a pinned array, robotics and SGA analy PMID:33889823
- MOT3 (Mot3p): null, systematic mutation set, hypersensitive mutant with decreased growth; identified using a pinned array, robotics and SGA analy PMID:33889823
- YGL007C-A (uncharacterized protein): null, systematic mutation set, hypersensitive mutant with decreased growth; identified using a pinned array, robotics and SGA analy PMID:33889823
- PDR12 (ATP-binding cassette multidrug transporter PDR12): null, systematic mutation set, hypersensitive mutant with decreased growth; identified using a pinned array, robotics and SGA analy PMID:33889823
- VRP1 (Vrp1p): null, systematic mutation set, hypersensitive mutant with no growth; identified using a pinned array, robotics and SGA analysis wit PMID:33889823
- VPS30 (beclin 1): null, systematic mutation set, hypersensitive mutant with decreased growth; identified using a pinned array, robotics and SGA analy PMID:33889823
- TPD3 (protein phosphatase 2A structural subunit TPD3): null, systematic mutation set, hypersensitive mutant with no growth; identified using a pinned array, robotics and SGA analysis wit PMID:33889823
- LSM1 (Lsm1p): null, systematic mutation set, hypersensitive mutant with decreased growth; identified using a pinned array, robotics and SGA analy PMID:33889823
- SNF7 (ESCRT-III subunit protein SNF7): null, systematic mutation set, hypersensitive mutant with no growth; identified using a pinned array, robotics and SGA analysis wit PMID:33889823
- CCS1 (copper chaperone CCS1): null, systematic mutation set, hypersensitive mutant with no growth; identified using a pinned array, robotics and SGA analysis wit PMID:33889823
- RAD4 (Rad4p): null, systematic mutation set, hypersensitive mutant with decreased growth; identified using a pinned array, robotics and SGA analy PMID:33889823
- CDC50 (aminophospholipid translocase regulatory protein CDC50): null, systematic mutation set, hypersensitive mutant with decreased growth; identified using a pinned array, robotics and SGA analy PMID:33889823
- ARL1 (Arf family GTPase ARL1): null, systematic mutation set, hypersensitive mutant with no growth; identified using a pinned array, robotics and SGA analysis wit PMID:33889823
- SMI1 (Smi1p): null, systematic mutation set, hypersensitive mutant with decreased growth; identified using a pinned array, robotics and SGA analy PMID:33889823
- COG7 (Golgi transport complex subunit COG7): null, systematic mutation set, hypersensitive mutant with decreased growth; identified using a pinned array, robotics and SGA analy PMID:33889823
- RPS4A (40S ribosomal protein eS4 RPS4A): null, systematic mutation set, hypersensitive mutant with decreased growth; identified using a pinned array, robotics and SGA analy PMID:33889823
- YML094C-A: null, systematic mutation set, hypersensitive mutant with decreased growth; identified using a pinned array, robotics and SGA analy PMID:33889823
- BRO1 (Bro1p): null, systematic mutation set, hypersensitive mutant with decreased growth; identified using a pinned array, robotics and SGA analy PMID:33889823
- GLO3 (ADP-ribosylation factor GTPase-activating protein): null, systematic mutation set, hypersensitive mutant with decreased growth; identified using a pinned array, robotics and SGA analy PMID:33889823
- HMG2 (hydroxymethylglutaryl-CoA reductase (NADPH) HMG2): null, classical genetics, minor sensitivity in liquid media at higher OD PMID:33889823
- GRR1 (SCF ubiquitin ligase complex subunit GRR1): null, systematic mutation set, hypersensitive mutant with decreased growth; identified using a pinned array, robotics and SGA analy PMID:33889823
- BUD25 (Bud25p): null, systematic mutation set, hypersensitive mutant with no growth; identified using a pinned array, robotics and SGA analysis wit PMID:33889823
- ARO7 (chorismate mutase ARO7): null, systematic mutation set, hypersensitive mutant with decreased growth; identified using a pinned array, robotics and SGA analy PMID:33889823
- BRP1 (Brp1p): null, systematic mutation set, hypersensitive mutant with decreased growth; identified using a pinned array, robotics and SGA analy PMID:33889823
- ERG5 (C-22 sterol desaturase): null, classical genetics, mild sensitivity in liquid media PMID:33889823; null, systematic mutation set, hypersensitive mutant with decreased growth; identified using a pinned array, robotics and SGA analy PMID:33889823
- VPS61 (Dubious open reading frame; unlikely to encode a functional protein, based on available experimental and comparative sequence data; not conserved in closely related Saccharomyces species; 4% of ORF overlaps the verified gene RGP1; deletion causes a vacuolar protein sorting defect): null, systematic mutation set, hypersensitive mutant with no growth; identified using a pinned array, robotics and SGA analysis wit PMID:33889823
- SOH1 (mediator complex subunit SOH1): null, systematic mutation set, hypersensitive mutant with decreased growth; identified using a pinned array, robotics and SGA analy PMID:33889823
- COG5 (Golgi transport complex subunit COG5): null, systematic mutation set, hypersensitive mutant with no growth; identified using a pinned array, robotics and SGA analysis wit PMID:33889823
- STP22 (ubiquitin-binding ESCRT-I subunit protein STP22): null, systematic mutation set, hypersensitive mutant with decreased growth; identified using a pinned array, robotics and SGA analy PMID:33889823
- VPS9 (guanine nucleotide exchange factor VPS9): null, systematic mutation set, hypersensitive mutant with no growth; identified using a pinned array, robotics and SGA analysis wit PMID:33889823
- ERG2 (C-8 sterol isomerase ERG2): null, classical genetics, omplete growth inhibition in liquid media PMID:33889823; null, systematic mutation set, hypersensitive mutant with no growth; identified using a pinned array, robotics and SGA analysis wit PMID:33889823
- RPE1 (ribulose-phosphate 3-epimerase RPE1): null, systematic mutation set, hypersensitive mutant with decreased growth; identified using a pinned array, robotics and SGA analy PMID:33889823
- VPS51 (Vps51p): null, systematic mutation set, hypersensitive mutant with no growth; identified using a pinned array, robotics and SGA analysis wit PMID:33889823

Phenotype: resistance to chemicals: decreased (adipic acid)
Parent terms: is a resistance to chemicals: decreased
